hepatic duct development
Rattus norvegicus, Gene Ontology annotations

The progression of the hepatic duct over time, from its formation to the mature structure. The hepatic duct is the duct that leads from the liver to the common bile duct.

Identifier: GO:0061011
Parent terms: is a common bile duct development
Aspect: biological process
Evidence codes: ISO sequence orthology

Genes annotated directly (1):
- Hhex (hematopoietically expressed homeobox): acts upstream of or within, ISO
